Bilateral Vestibulopathy
Homo sapiens, Rat Genome Database disease ontology annotations

Impairment of the vestibular function of both inner ears which can cause difficulties with balance, gait, VERTIGO, and visual blurring.

Identifier: DOID:9006473
Synonyms: Bilateral Vestibular Deficiency; Bilateral Vestibular Insufficiency; Bilateral Vestibular Loss; Vestibular Areflexia
Parent terms: is a vestibular disease; is a Neurologic Manifestations
Child terms with annotated genes: cerebellar ataxia, neuropathy, and vestibular areflexia syndrome (1)
Evidence codes: EXP inferred from experiment

Genes annotated directly (1):
- RFC1 (replication factor C subunit 1): EXP from CTD PMID:30926972
